Organism: Homo sapiens
Source: TFLink, small- and large-scale evidence

Targets (1):
GCG

Transcription factor: POU3F4 (POU class 3 homeobox 4)
